# Bird-Like Facies

Organism: Homo sapiens
Source: Harmonizome dataset DisGeNET Gene-Phenotype Associations
Set type: phenotype
Association: gene-phenotype associations curated from genetic association studies
Measurement: genetic association by data aggregation from genome-wide association and other genetic association studies

Genes (12):
ERCC2, ERCC3, GTF2E2, GTF2H5, LIG4, LMNA, MPLKIP, NHEJ1, RNF113A, WNT10A, XRCC4, ZMPSTE24

Link: https://www.disgenet.org/browser/0/1/0/C1837758
